GTP-dependent protein binding
Bos taurus, Gene Ontology annotations

Binding to a protein or protein complex when at least one of the interacting partners is in the GTP-bound state.

Identifier: GO:0030742
Parent terms: is a protein binding
Aspect: molecular function
Evidence codes: IEA electronic annotation

Genes annotated directly: enables, IEA (11):
RAC1, EXOC2, A0AAA9SGM6, AP1G1, EEA1, DNM1L, HPS6, RAPGEF6, RAB34, RAB38, RAB5B
